Organism: Bos taurus
Source: Gene Ontology annotations
Aspect: biological process
Evidence codes: ISS sequence or structural similarity

Genes annotated directly: involved in, ISS (5):
FABP4, CHP1, PPIA, ITGB1BP1, GSKIP

Further genes annotated to more specific terms (7):
ADIPOQ, AIDA, DNAJA1, SOCS4, SOCS5, STK38, ZGPAT

GO term: negative regulation of protein kinase activity
Any process that stops, prevents, or reduces the frequency, rate or extent of protein kinase activity.
Identifier: GO:0006469
Synonyms: down regulation of protein kinase activity; down-regulation of protein kinase activity; downregulation of protein kinase activity
Parent terms: is a negative regulation of protein phosphorylation; is a negative regulation of kinase activity; is a regulation of protein kinase activity
Child terms with annotated genes: negative regulation of protein tyrosine kinase activity (3); negative regulation of protein serine/threonine kinase activity (4)
